decreased CXCL10 secretion
Mus musculus, Mouse Genome Informatics, Mammalian Phenotype annotations of single-gene genotypes

reduction in the production or cellular release of CXCL10 protein, a pro-inflammatory cytokine that is secreted by a wide range of cell types in response to interferon-gamma, and produces its effects by binding to the cell surface chemokine receptor CXCR3

Identifier: MP:0031222
Synonyms: decreased C-X-C motif chemokine ligand 10 secretion; decreased gamma-IP10 secretion; decreased IFN gamma-inducible protein 10 secretion; decreased interferon gamma-induced protein 10 secretion; decreased IP-10 secretion; decreased IP10 secretion
Parent terms: is a abnormal CXCL10 secretion

Genes whose perturbation gives this phenotype (2):
- Ifi44 (interferon-induced protein 44): Ifi44<tm1b(KOMP)Wtsi>/Ifi44<tm1b(KOMP)Wtsi> PMID:32611756
- Snx8 (sorting nexin 8): Snx8<tm1Hbsh>/Snx8<tm1Hbsh> PMID:29180417
